oligosaccharyl transferase activity
Arabidopsis thaliana, Gene Ontology annotations

Catalysis of the transfer of a oligosaccharyl group to an acceptor molecule, typically another carbohydrate or a lipid.

Identifier: GO:0004576
Synonyms: oligosaccharide transferase activity
Parent terms: is a hexosyltransferase activity
Child terms with annotated genes: dolichyl-diphosphooligosaccharide-protein glycotransferase activity (2)
Aspect: molecular function
Evidence codes: IEA electronic annotation

Genes annotated directly (2):
- STT3A (staurosporin and temperature sensitive 3-like A): enables, IEA
- STT3B (staurosporin and temperature sensitive 3-like b): enables, IEA
